MEIS1 (Meis homeobox 1)
Homo sapiens, ChIP-Atlas target genes

Method: ChIP-seq peaks within 1 kb of the transcription start site, averaged over public experiments; at most 1,000 genes are listed

Genes ranked by mean peak score (1000):
DEPP1, ICE1, SLAMF1, KHDC4, ARHGAP21, BCAS3, RAB37, EIF2B3, MAP4K1, EIF3K, ZNF510, STAMBP, MRTFA, TMEM126B, DLG2, ING3, CHD1, TBC1D10B, MYL11, NRL, DCAF11, USP40, MYOM2, NUDT7, TES,
RANGRF, PKNOX1, LCORL, TLE1, SEPTIN9, CMSS1, TCF4, ELL, PIH1D1, P2RY14, NPAS4, PSMD8, SH2D3C, FILIP1L, PPT1, SDSL, SCRN3, CIRSR, SKA2, PRR11, ZNF100, ZNF430, SUN1, SSBP2, E4F1,
RARB, CIMIP5, RFT1, SMPD1, GDAP1, LIPH, SRP19, SIRT4, PREPL, CAMKMT, NACA, PSAP, ITSN1, CRYZL1, IL11RA, CEP295, ADARB1, CARD8, MTRNR2L8, PARP2, MAN2A1, PMFBP1, CFAP20, HOXA3, SRSF11,
MEIS1, STON2, SLC26A11, SGSH, ATG2A, CCDC152, CNOT3, BCL2A1, YIPF2, TIMM29, MTRNR2L2, GUK1, EXO5, YJU2B, CD72, CFLAR, ITGAL, PPP5C, SERPINB8, CCDC158, ZNF799, ZNF136, SCRT2, NEDD9, PKIB,
PHKB, ITFG1, CBFA2T2, SLC9A6, ZNF564, JKAMP, TUFM, SH2B1, TMEM168, BMP10, NPIPB12, RBPJ, PMVK, CCDC74A, CLGN, SRGAP3, SPRED2, TECR, DNAJB1, PARVB, HAUS6, IL4I1, KAT8, ZBTB43, TSLIG3C,
ZNF675, TMCO6, PPP2R5A, JARID2, SIRT2, NFKBIB, AKTIP, EVI2B, TBK1, VPS52, RPS18, BCAT1, SERINC1, C3orf86P, NUDT9, DCTN3, ZNF443, ITIH4, HEMK2, LENG9, RB1, ZNF440, STOML2, ARID1B, STK11IP,
RPL24, DNAJC11, SLA, CECR2, DHX36, CIC, SBF2, NPIPB5, ISOC2, HNRNPLL, NDUFA12, ATP5F1E, TLR6, IQSEC3, OR8H3, ASF1B, AP3M2, RNASE6, RNF139, EXOSC8, TBX1, TJP2, SH2B2, EGLN2, NEGR1,
COG3, TOMM40L, TAF7, ST3GAL5, DHRS9, KAT2B, FAM219A, DNAI1, KCNQ3, TMEM217, TBC1D22B, ROPN1L, ZNF253, ZNF503, MAFA, ZNF44, ACAA2, FBXO8, CEP44, KLHL6, RASGRP3, PPIP5K2, GIN1, RAB11B, IBA57,
IER3, FDPS, OS9, CIZ1, TLE2, IRAG2, MTRFR, GSK3A, PANK2, ZFAND4, OSTF1, NMRK1, CASS4, TLE4, NPIPB3, GSTA4, RFX8, MEIG1, ZNF92, TNFRSF10B, RNF43, UTP11, PPM1M, NGDN, PRL,
PIGH, RPS11, TSHZ1, ABT1, RAPGEF2, NPIPB11, NPIPB4, DNAJC19, EIF3D, RAB7A, TGIF1, SFR1, ACVR1, ZNF281, PRCC, DNAJC3, CCDC198, TMX4, GMFG, C19orf48P, ZZEF1, CYB5D2, IL1A, MAP3K3, SPPL3,
CDIP1, ATP7B, ALG11, SMG6, CENPC, CD59, SARS1, THAP1, TSPAN4, POLR2L, EPS8L1, KHSRP, QTMAN, CCDC74B, CHPF2, AQP3, MBNL1, TIPARP, ARID5A, ZSCAN32, ZNF174, GALNT7, COQ7, SPTBN4, BLVRB,
SMAP2, NUF2, UCHL5, RO60, SLC25A45, UBXN2A, ASPNAT, HACD4, GZMA, CPEB4, WDR55, XKR7, L3HYPDH, ERLN, ZFP69, PNPLA8, SELENOW, SPAG5, RRM1, LTB4R, NPIPB8, BSDC1, ABCB8, TRIM44, PPCDC,
HLTF, ABR, SFT2D3, TNFRSF14, SPRY1, CDK6, ZNF429, DRAP1, C11orf68, SNX32, DHDDS, FOXN3, RABEP2, MTFR1, DRC9, SEMA5B, TBL1X, PAXBP1, ZNF124, NPIPB6, HES1, CLK2, ANK2, ANKRD36C, MAPKAPK3,
CISH, ARRDC3, NR1I2, ACSL1, ZNF669, ZNF101, PEF1, ETFRF1, DNAI7, RBM25, SAXO2, EFL1, RPL35A, CMC2, TTLL11, VAV1, OTUD3, PATL1, MGRN1, ZCCHC7, TMEM71, PHF20L1, EVI5, EIF4ENIF1, TAF5,
NRG4, ABCA3, RHOB, VPS53, PABPN1, GPSM3, LRP10, SERP1, FGFR1OP2, EIF2A, GTF2A2, INTS9, HMBOX1, TTC14, HCAR2, MS4A7, PDCD4, MBD6, ELP3, ARHGDIB, CSRNP1, ELF1, ADCK5, HYCC1, SRP9,
SUGP2, ARMC6, SEH1L, PSKH1, POPDC2, TRIM74, NISCH, NPIPB9, DSE, SMAD1, CNDP2, LCOR, LECT2, CCDC86, SLC40A1, LMO2, MORC3, SMARCA2, PRDM10, RPL21, LAMTOR3, STK25, NBEAL1, CPQ, SLC25A44,
ADGRF2P, PC, UBR7, GON7, TADA1, RAD51AP1, FERRY3, TOR2A, MICU1, CUL3, PNISR, DNM2, ZBTB18, WDR47, PJVK, SNAP25, SLC25A46, BTG1, PTK2, GATAD2A, MAML1, N4BP2L1, ZSWIM4, OSBPL8, SLX4IP,
ID1, G3BP1, ATP6V0D1, PPP1R3D, FAM217B, NINJ2, ZNF714, WDR74, FAM227B, DTWD1, TSPYL4, SPATS1, ULBP1, TOM1L2, DRC3, CHST2, INAFM2, CDH15, CACHD1, TCN1, MED7, CARD6, ARHGAP25, ATL3, EP400,
TNK2, SP5, ZMYND8, ARSF, SESN2, ZNF700, MRPL44, TTI2, SYF2, SPTLC3, EHD4, INIP, TVP23B, TRIM73, RAB39A, GOLPH3L, TGFB2, USP43, MED31, C17orf100, HNMT, ZNF823, ZNF195, NPC2, ISCA2,
TERF2IP, KARS1, ZNF562, RAB5B, KMT5A, PNP, TUBE1, FAM229B, EIF4EBP1, CREM, DIABLO, UFL1, SHCBP1, CHMP2B, OTUD4, IVNS1ABP, RIMOC1, YIPF5, KCTD16, EIF4B, FLT1, MOSPD3, EXD1, CHP1, H3C6,
PEX2, PRKRA, HLA-DMA, TESK2, CRLF3, ZHX1-C8orf76, ZHX1, LIPN, DOCK10, RGS12, ALPL, BAHCC1, RBM5, GPR141, RTL6, PLD1, RAD52, ZNF708, PPARGC1A, DQX1, RHOV, RSRC1, CLCN3, MR1, HOXB9,
ARHGEF3, NARF, NMRAL1, HMOX2, ERCC5, LIX1L, XKR9, LACTB2, DZIP3, CIP2A, ABCA5, ULBP3, HMG20B, IQCN, ENO1, ATR, CGRRF1, SUFU, ACTR1A, IL33, LOC112694756, WDR59, SPATA13, BCAS2, TMEM186,
PMM2, STARD10, FAM111A, SDHAF3, COX6C, LGALS2, VMAC, RAD18, NDUFA11, SYNRG, TRMT1, JMJD1C, STT3B, ALOX5AP, PHLPP1, FLYWCH1, CAMP, PIK3CA, GREM2, QPRT, LZTS1, CHRNA6, SELENOK, PRKCSH, ODAD3,
SBDS, HIRIP3, TMEM102, TVP23C, RHBDD1, RNF130, TEN1, ACOX1, RPL31, PXMP2, POLE, NUBP1, CCL7, RIOK1, CAGE1, NKX3-2, TMEM138, CYB561A3, ZRSR2, KDM4B, DUSP6, SEC31A, CISD1, ZFR, RCAN1,
GPBAR1, SMU1, RNASEH1, CHMP7, SMPD2, PPIL6, NFX1, EVI5L, WDR7, PSMA3, ZNF805, EGR2, HSF1, BOP1, CEP85, ARHGAP17, ZNF25, CD244, LETM2, SLC7A11, HYAL2, ICE2, MBOAT4, DOCK8, RNF19A,
OR4F3, OR4F29, OR4F16, ZSWIM3, ACOT8, TYW1, HTR5A, TASOR, DYRK1A, PDHB, NBN, MTO1, COPZ1, JUNB, NAPA, TCF24, THAP9, TNIP1, CRLF2, TJP3, DOK3, EEA1, TBC1D10A, GSE1, RAB40B,
GATB, RPS6KA3, APOLD1, ZNF670, STMND1, CCDC107, MYC, CEP85L, TSPAN31, RERE, GOPC, TRIM38, EIF2S1, ATP6V1D, CFAP221, LTN1, BCLAF1, INSIG2, MAPK8IP3, EPHA1, BAZ2A, ITGAV, PPP2R1A, ZNF3, ZNF473,
VRK3, WWOX, TXNDC16, PPP1R3B, GPR137C, OXR1, DMPK, RPGRIP1, PPP1R15A, COPS6, RPS6KA1, ZNF280D, POLDIP3, PPP6R1, ANO10, ELMO1, MNDA, CNIH1, ZNF785, SLC4A4, OSBP, ZNF804A, YPEL3, CLK1, SMC1B,
RIBC2, MDK, ZNF736, RHEBL1, RAB27B, LMTK2, OIP5, NUSAP1, GBE1, WHR1, DXO, CCND3, TMEM70, HAX1, TMCO1, SASH1, SHOC2, BBIP1, CUTA, SLC39A9, ERH, ZFYVE26, WASHC3, YARS1, S100PBP,
IFT74, RLIG1, POU2F1, TMEM268, RPS27, PAQR8, ABCB9, NXPE3, CSTF1, AURKA, ARB2A, FAF1, CD101, VNN3P, SERINC3, FH, EIF2AK3, ENTPD4, C9orf72, FAM8A1, NAA38, NCAPD2, MRPL51, PRRC2B, COX5A,
H4C3, VPS26C, UQCRB, CIROZ, FPGS, TMEM64, P2RX7, KIF27, MOB4, HCAR3, CFAP251, WTAP, SOD2, SGO2, ARL17B, ARL17A, ZNF219, DBNL, CXCL10, LIMS1, C18orf32, SSH2, CNKSR3, TBX3, CHPT1,
MAF, UTRN, MRPS28, FDX1, UBQLN1, FYN, LTV1, MEF2C, SLC6A9, HSPA1B, SLC33A1, MEIKIN, IL21R, MADD, ANKRD46, AMZ2, HMGN3, NPRL2, CYB561D2, AMD1, ABCA10, RRP7A, ZNF622, VPS45, NCALD,
PRDM11, POT1, CCL3, DST, KLRG1, PKN2, ANKRD36, SIL1, MTF2, DNAJB5, TDRD5, PTP4A1, FBXL17, NAXD, UNK, BBS2, TMEM230, PHTF2, DPF3, CLEC7A, RNF14, HAPSTR1, OTUD6B, COA6, VPS29,
RAD9B, LRRC8B, EFCAB5, TMED1, PDS5B, RPS6KB2, NOC3L, DBNDD1, TIPRL, EIF2B2, FAAH, DCAF15, TBCE, PXK, TCTN1, PTPN2, MRPS18C, HELQ, NKG7, ZNF627, FCRL2, TAGAP, CD63, TMEM175, GAK,
ARPC3, HINT3, ANXA2R, NUFIP1, GPALPP1, DLL3, POLR2B, H6PD, ETFBKMT, TK1, GALK2, USP20, CELSR3, C9orf78, CDK4, CCL24, E2F6, MVK, TMEM59, NIPSNAP3A, RAB3GAP2, CYB5R4, AP3D1, MATR3, HOXC5,
SCML4, ATP5MC2, ZSCAN31, TBP, PSMB1, NCKAP1L, KCNH2, CACYBP, VMP1, PTRH2, HNRNPA3, SYK, GREB1, POLR3G, MBLAC2, IL19, FOXJ3, PTPN23, SCLT1, IMP4, VMA22, C4orf33, ADGRG3, SNX25, OR4F21,
DFFA, CD53, ZMPSTE24, GOLGB1, ESCO1, ZNF66, MEF2A, IPPK, MSR1, XPO7, PGGT1B, ARHGAP4, SPRING1, RNFT2, PI4K2A, ACOX3, WASF1, CDC40, TRMT44, SNUPN, NCAPH2, LMF2, GOT1, C1orf162, ZNRF2,
KANSL2, OXER1, GCFC2, ELAVL4, ARID3A, COPS2, XRRA1, SPCS2, MDC1, POGLUT3, LNPEP, GTF3A, USPL1, TFEB, HMGB1, ZNHIT1, PLOD3, PDE4C, SPDYE14, SPDYE10, BFSP1, MZF1, MTRF1, RUBCNL, CNTRL,
BEND6, RACGAP1, SVEP1, IL7, SLC35B1, MGAM2, SLC25A36, MYG1, IL10RB, ELMO2, TM4SF4, ATXN7L1, SMARCA4, KMT5B, ITFG2, NME6, PSMB6, MEA1, KLHDC3, CDC42SE1, ANKRD54, SLC25A12, RAB3A, FASTKD4, PRADC1,
CCT7, ZNF763, TFRC, FBXO38, MLLT11, COQ10B, FARSA, NFATC3, TGIF2, SAAL1, RNF144B, POLR3D, FAM110A, DOP1A, CCL22, ATXN7L2, ATP6V0A1, ZNF292, NEMP1, SSMEM1, PABIR1, ZNF138, PDLIM5, TREML2, NUP62
